# resistance to chemicals: decreased (1-(butan-2-ylidene)-2-[4-(4-chlorophenyl)thiazol-2-yl]hydrazine)

Organism: Saccharomyces cerevisiae S288C
Source: Saccharomyces Genome Database phenotype annotations

Genes whose perturbation gives this phenotype (2):
- SAS2 (histone acetyltransferase): null, classical genetics PMID:24513187
- GCN5 (histone acetyltransferase GCN5): null, classical genetics PMID:24513187

Parent terms: is a resistance to chemicals: decreased
